NCIH2286
Homo sapiens, Harmonizome dataset DepMap CRISPR Gene Dependency

Small Cell Lung Cancer cell line (Cancer Dependency Map)

Link: https://depmap.org/portal/cell_line/ACH-000912
Set type: cell line
Association: gene-cell line associations by sensitivity of cell line to gene knockdown
Measurement: relative cell proliferation

Genes (331):
NKX2-4, ARL4A, ZNF230, MGRN1, LHFPL7, STMN1, KCNN4, FBXL18, XPO4, ZNF526, TRA2A, IPMK, TMPO, ASCC2, KLF6, LATS2, CHD7, ATRN, KLHL18, TTC5, GMEB1, UBOX5, HMMR, FUS, KDM3B,
SLC7A10, GNLY, REEP4, SRSF5, LMNB2, NKTR, MCTS1, MET, CNOT10, WRAP53, RNF41, NR2F1, ARID1B, AGXT2, CNOT6L, MARK4, ARL6IP1, BAIAP2L2, LTB, TENT4B, SUPT3H, CKAP2L, SERPIND1, NCDN, ADRA2B,
NOSIP, DDX39A, HEATR6, ANKRD13B, TRIP4, MPPE1, SELENOO, INO80C, C1orf210, ARHGAP33, SPOP, DGCR6L, ZNF155, GZMB, LMNB1, MAG, RETREG3, CCDC74A, LIG4, SNCB, C1QTNF2, SMPD4, SLTM, ZBTB14, WBP4,
FOXN1, KMT2E, NUP188, INIP, FFAR1, NONO, LIPE, TXNDC9, RNF111, OR9A4, TMCO6, ME2, ATAD3B, ARMC6, GPS2, ZNF638, P2RX7, TGFB1I1, CRIPT, SIRT4, SEMA4C, ZNF648, AP2B1, MTCH2, NCOA6,
YES1, FAM193A, PDS5B, RABL3, CEACAM4, COL1A1, PINX1, MTFR1, NQO1, MICAL2, SLC26A3, SH3PXD2A, CNOT4, NCOA5, VCPIP1, HBS1L, ZNF517, RIF1, POU5F2, PLEKHG2, ACTR5, MTF1, ZNF599, PARD3, OR2AT4,
ZNF511, LYPD4, XPO6, UNC119, IFNL3, COL6A6, CDK5, PPP2R5C, MYLK2, CEACAM21, BCL2L11, SLC48A1, OTUD7B, HASPIN, SCN1B, CRTC2, SLC25A45, DUSP9, LTK, SENP7, OTUB1, FAAH, UBE2A, CRAMP1, RIPK3,
CST11, PROKR1, DEF6, CHD1, DCPS, LIN37, SLC16A1, FBXO11, TGIF1, RREB1, SLC7A9, AMBRA1, OXSM, PSME3, ALG8, RHBDL3, ELK1, LCOR, LGALS7B, REG1B, ZBTB7A, MIB1, ACP3, ZNF573, OSBPL7,
TRIR, ITPK1, SLC7A8, TPRN, TAGLN2, PEX1, CNOT7, DPH6, PEX10, ZNF222, ESCO2, RTN4RL2, TOMM70, CCDC6, PYGB, RETSAT, ASTN1, ADAT2, LDB1, OTUD5, PLEK, MED16, EIF4E2, C6orf47, DAGLA,
PAXIP1, TP53BP1, SLC31A1, LEFTY1, RBM6, USP15, SLC13A2, ABCD2, SCG2, BPIFA2, SENP2, DGCR2, CKAP2, PQBP1, CERS2, SPATA32, KPNA2, PRPF40B, ZCCHC7, ALDOB, ASPM, LIN28A, ELMO2, CA12, SMURF2,
COL15A1, PEX5, C6orf136, THAP12, LIPJ, CCS, TMUB2, FXYD3, DNAJC19, GGTLC1, ZNF292, KPNA4, USP35, DUOX2, UPK1A, PRR14, MYO18A, CASZ1, FADD, DCAF15, ASH2L, UCHL5, SRSF9, ZNF382, ERV3-1,
CDK5RAP2, CLTCL1, WAPL, CDIN1, UGP2, FAM91A1, FLII, PITPNM2, TLCD3B, JUNB, REV3L, CMYA5, CD2BP2, RRP36, HSP90AA1, ARMC5, TADA3, TAF11, BLTP2, WDR4, PLK2, PXN, GRIK5, HSPA4, MAP1A,
COL2A1, SDC3, LCMT1, CRTC3, FGR, GTF3C6, NPRL2, USP34, CLOCK, HSP90AB1, CRACDL, PALB2, TRIP12, SOAT1, SLC7A5, BRCA2, OR4D10, SLC46A2, HNRNPA2B1, LEMD2, ABR, GID8, DNAAF5, RAG2, THOC6,
CEP85, FTSJ1, DNAJB6, LGALS16, DPH2, FAAP24, CDCA3, SCNM1, KCNS1, SLC17A2, DRAP1, ISM2, SPATA46, ZBTB7B, PIPOX, PGLS, DMKN, PTGER1, SCML4, CYP4B1, NUDT17, RXFP1, THRAP3, OR10T2, FBXO28,
BPIFB6, OR8S1, DDA1, LUC7L, UTP14A, CWC25
